# Stromal cell, Intestine

Organism: Mus musculus
Source: CellMarker 2.0
Tissue: Intestine
Condition: normal

Marker genes (2):
- Col1a1 (collagen, type I, alpha 1): experiment (PMID 33306673)
- Vim (vimentin): experiment (PMID 33306673)

Cell Ontology: CL:0000499
Papers: Distinct populations of crypt-associated fibroblasts act as signaling hubs to control colon homeostasis. PLoS biology 2020 (PMID 33306673)
